Organism: Homo sapiens
Source: Enrichr library DGIdb Drug Targets 2024
Set type: protein targets of a drug or compound
Resource: https://dgidb.org/

Genes (53):
UGT1A8, ERBB2, UBE2I, PIN1, SHMT1, TOP1, KRAS, RAD50, PLCB1, CSPG4, SLC19A1, TP53, TDP1, TYMSOS, RGS5, SYNE3, RUNX3, NAT2, PIK3CA, UGT1A1, SLCO1B3, SEMA3C, DKK1, MAP2K1, CES2,
ISG15, ATM, KLC1, E2F1, DCBLD1, TGFB1, C8orf34, PDGFRB, KCNQ5, UGT1A, UGT1A10, ALK, PDZRN3, CES1, TYMS, BRAF, ABCC5, TGFBR2, NRAS, BCHE, ABCG1, FGFR3, RALBP1, MAPK10, XRCC3,
TOP1MT, ABCC4, CD274

Set: IRINOTECAN
